# thiocolchicoside

Organism: Rattus norvegicus
Source: DrugCentral

Targets (16):
- Gabra1 (gamma-aminobutyric acid type A receptor subunit alpha 1): pIC50 5.72; ion channel
- Gabra2 (gamma-aminobutyric acid type A receptor subunit alpha 2): pIC50 5.72; ion channel
- Gabra3 (gamma-aminobutyric acid type A receptor subunit alpha 3): pIC50 5.72; ion channel
- Gabra4 (gamma-aminobutyric acid type A receptor subunit alpha 4): pIC50 5.72; ion channel
- Gabra5 (gamma-aminobutyric acid type A receptor subunit alpha 5): pIC50 5.72; ion channel
- Gabra6 (gamma-aminobutyric acid type A receptor subunit alpha6): pIC50 5.72; ion channel
- Gabrb1 (gamma-aminobutyric acid type A receptor subunit beta1): pIC50 5.72; ion channel
- Gabrb2 (gamma-aminobutyric acid type A receptor subunit beta 2): pIC50 5.72; ion channel
- Gabrb3 (gamma-aminobutyric acid type A receptor subunit beta 3): pIC50 5.72; ion channel
- Gabrd (gamma-aminobutyric acid type A receptor subunit delta): pIC50 5.72; ion channel
- Gabre (gamma-aminobutyric acid type A receptor subunit epsilon): pIC50 5.72; ion channel
- Gabrg1 (gamma-aminobutyric acid type A receptor subunit gamma 1): pIC50 5.72; ion channel
- Gabrg2 (gamma-aminobutyric acid type A receptor subunit gamma 2): pIC50 5.72; ion channel
- Gabrg3 (gamma-aminobutyric acid type A receptor subunit gamma 3): pIC50 5.72; ion channel
- Gabrp (gamma-aminobutyric acid type A receptor subunit pi): pIC50 5.72; ion channel
- Gabrq (gamma-aminobutyric acid type A receptor subunit theta): pIC50 5.72; ion channel
